B cells, Kidney
Homo sapiens, singleCellBase

Subtypes: B cell
Papers: The immune cell landscape in kidneys of patients with lupus nephritis | Spatiotemporal immune zonation of the Human kidney | Single-cell RNA sequencing of Human kidney | Single cell transcriptomics identifies focal segmental glomerulosclerosis remission endothelial biomarker | Macrophage HIF-1alpha is an independent prognostic indicator in kidney cancer
Tissue: Kidney

Markers, PMID 31209404 (2):
- CD19 (CD19 molecule)
- MS4A1 (membrane spanning 4-domains A1)

Markers, PMID 31209404 (2):
CD19, MS4A1

Markers, PMID 31209404 (2):
CD19 MS4A1

Markers, PMID 31209404 (2):
- CD19 (CD19 molecule)
- MS4A1 (membrane spanning 4-domains A1)

Markers, PMID 31209404 (2):
CD19, MS4A1

Markers, PMID 31604275 (7):
- IGHG1 (immunoglobulin heavy constant gamma 1 (G1m marker))
- MS4A1 (membrane spanning 4-domains A1)
- CD74 (CD74 molecule)
- IGKC (immunoglobulin kappa constant)
- CD19 (CD19 molecule)
- IGHA1 (immunoglobulin heavy constant alpha 1)
- IGHM (immunoglobulin heavy constant mu)

Markers, PMID 31896769 (2):
CD79A CD79B

Markers, PMID 32107344 (1):
- CD79A (CD79a molecule)

Markers, PMID 32586940 (3):
- MS4A1 (membrane spanning 4-domains A1)
- CR2 (complement C3d receptor 2)
- CD19 (CD19 molecule)

Markers, PMID 32754283 (5):
- IGHG2 (immunoglobulin heavy constant gamma 2 (G2m marker))
- HLA-DPB1 (major histocompatibility complex, class II, DP beta 1)
- ITM2C (integral membrane protein 2C)
- CD79A (CD79a molecule)
- CD79B (CD79b molecule)

Markers, PMID 32754283 (2):
- CD79A (CD79a molecule)
- CD79B (CD79b molecule)

Markers, PMID 33162821 (6):
- DERL3 (derlin 3)
- IGHG1 (immunoglobulin heavy constant gamma 1 (G1m marker))
- IGHG2 (immunoglobulin heavy constant gamma 2 (G2m marker))
- IGKC (immunoglobulin kappa constant)
- JCHAIN (joining chain of multimeric IgA and IgM)
- MZB1 (marginal zone B and B1 cell specific protein)
